Gene set: patterns
Species: Homo sapiens
Database: Harmonizome dataset GeneRIF Biological Term Annotations
Set type: biological term
Association: gene-biological term associations from literature-supported statements describing functions of genes
Measurement: association by literature curation

Genes (716):
ABCA2, ABCB1, ABCG2, ACAN, ACE, ACE2, ACP5, ACSS2, ACTA1, ACTA2, ACTN3, ADAM33, ADAR, ADH1B, ADH4, ADIPOQ, ADRB2, AGER, AGRN, AGTR1, AGTR2, AHI1, AKT1, AKT2, AKT3,
ALCAM, ALDH1A1, ALDH2, ALK, ALPL, ALPP, AMH, ANKRD1, ANKRD2, ANO1, AOC3, APC, APLN, APOBEC3D, APOBEC3F, APOBEC3G, APOE, APP, AQP1, AQP2, AQP3, AQP4, AR, ARID3B, ARID5B,
ARRB2, AS3MT, ATG16L2, ATIC, ATM, ATXN7, AVPR1A, AVPR2, AZF1, BARD1, BAX, BCAR3, BCHE, BCL2, BCL2L1, BCL6, BGLAP, BGN, BIRC5, BMI1, BMP2, BMP4, BMP5, BMP7, BPY2,
BRAF, BRCA1, BRCA2, BUB1B, C1GALT1, C9orf72, CAGE1, CALCR, CALM1, CALR, CASP3, CAV1, CBS, CBX3, CBX5, CCK, CCL2, CCM2, CCND1, CCNE1, CCR5, CCR6, CD24, CD247, CD36,
CD40LG, CD44, CD6, CD63, CD79B, CD81, CD8B, CD93, CDC25C, CDC42, CDC45, CDH1, CDH13, CDH2, CDH3, CDK9, CDKN1A, CDKN1B, CDKN1C, CDKN2A, CEACAM1, CEACAM5, CEP63, CFTR, CHDH,
CHGA, CHGB, CHRD, CIZ1, CLDN7, CLRN1, CLU, CNTF, COL4A1, COL4A5, COL4A6, COMT, CREB1, CRHR1, CRYAB, CTLA4, CTNNA3, CTNNB1, CTNNBIP1, CTNND1, CTSB, CUBN, CXCL12, CXCL8, CXCR3,
CXCR4, CYBB, CYP1A1, CYP1A2, CYP1B1, CYP24A1, CYP26B1, CYP2B6, CYP2C19, CYP2C9, CYP2D6, CYP2E1, CYP3A4, CYP3A7, CYSLTR1, DAG1, DAZ1, DAZAP1, DCAF8, DCN, DCSTAMP, DDX4, DEFB1, DEFB4A, DEL15Q11.2,
DEL15Q13.3, DES, DGKD, DICER1, DLX5, DMD, DMP1, DMPK, DNASE1, DNM1, DNMT1, DNMT3A, DNMT3B, DNMT3L, DOCK10, DPYD, DRD1, DRD2, DRD3, DRD4, DSP, E2F1, EFNB2, EGF, EGFR,
EIF4G2, ENO2, EPAS1, EPCAM, EPHB2, EPHB4, ERBB2, ERBB4, ERCC1, ESR1, ESR2, EWSR1, EZR, F10, F5, FABP7, FAP, FARSB, FAS, FBN1, FBXW7, FGF17, FGF20, FGF23, FGFR1,
FGFR2, FGFR3, FGFR4, FHIT, FLI1, FLT1, FLT3, FMO4, FMR1, FOLR1, FOXC1, FOXE3, FOXP1, FOXP2, FTO, FUS, FUT2, FXYD5, FZD10, G6PD, GABBR1, GABBR2, GABRA1, GABRA2, GABRB1,
GABRB2, GABRG1, GAD1, GAD2, GALNT1, GARS1, GATA3, GBA1, GC, GCH1, GDF5, GDF9, GFAP, GFI1, GGT1, GH1, GHRL, GJB2, GJB6, GJC1, GJD3, GJD4, GK, GLI1, GLUL,
GNA15, GNAS, GNMT, GOLM1, GOT1, GP6, GPC3, GPER1, GPT, GRK2, GRM7, GRN, GSTM1, GSTP1, GSTT1, H19, H2AX, H2AZ1, H3-4, H4C16, HBA1, HCN4, HCRT, HDAC2, HDAC9,
HEXIM1, HFE, HIF1A, HIF1AN, HIPK1, HLA-DQB1, HLA-DRB1, HLA-G, HMGA1, HMGB1, HNF1A, HNF1B, HNF4A, HNRNPC, HOXA7, HP, HPSE, HRAS, HSD11B2, HSP90AA1, HSPA4, HSPB1, HSPB2, HTR2C, ICAM1,
ID2, ID3, IDH1, IDH2, IDS, IFNL3, IGF1, IGF1R, IGF2, IGF2-AS, IGF2BP3, IGH, IGHA1, IKBKE, IL10, IL11, IL13, IL13RA2, IL17A, IL17C, IL17RD, IL21, IL23R, IL6, IL7,
IMPDH2, INS, INSR, IRF3, IRF5, IRF6, IRF7, IRS1, IRS2, ITGA2B, ITGA3, ITGA5, ITGAL, ITGAV, ITGB3, JAK2, JTB, JUNB, KAT2B, KAT5, KCNA3, KCNA5, KCNH2, KCNQ1OT1, KDM1A,
KDM3A, KDM4B, KDM4C, KDR, KIR2DL4, KISS1, KIT, KLF2, KLF4, KLK6, KRAS, KRIT1, KRT18, KRT19, KRT39, KRT40, KRT5, KRT7, LAMC1, LEP, LEPR, LGALS3, LINC00293, LINCMD1, LIPH,
LMNA, LOC643387, LPA, LPL, LRP1, LRP2, LRRK2, MAGEA1, MAGEA3, MAK, MAOA, MAOB, MAP3K8, MAPK1, MAPK3, MAPT, MBNL1, MBNL2, MBNL3, MDM2, MECOM, MECP2, MEFV, MEPE, MICA,
MIR122, MIR146A, MIR181B1, MIR182, MIR224, MIR31, MIR328, MIR92A1, MKI67, MLF1, MLH1, MLN, MMP1, MMP11, MMP21, MMP26, MMP3, MMP9, MOS, MPL, MPO, MRE11, MSI1, MSX1, MSX2,
MTHFR, MTOR, MUC1, MUC2, MUC5AC, MUC5B, MUC6, MYB, MYBPC3, MYC, MYCL, NAMPT, NAT1, NAT2, NBN, NCAM1, NDE1, NDEL1, NEB, NES, NF1, NF2, NKX2-5, NLRP6, NME1,
NOD1, NOD2, NOS2, NOS3, NOTCH1, NPM1, NPPB, NPSR1, NR1I2, NR3C1, NRAS, NRCAM, NRG1, NUCLEOLIN, OFD1, OLR1, ONECUT1, OXTR, PAPSS1, PAX5, PAX8, PAX9, PBOV1, PCDH11X, PCDH11Y,
PCSK9, PDGFA, PDGFD, PDGFRA, PDPN, PEBP1, PER2, PGF, PGR, PIGR, PIGV, PIM3, PITX1, PLA2G4A, PLAU, PLAUR, PLCG2, PLEC, PLG, PLIN1, PLIN2, PLK1, PLP1, POLR2A, PON1,
POU5F1, PPARG, PPM1G, PPP1R1B, PPP2R2B, PRAME, PRDM9, PRKCZ, PRKRA, PRLR, PRNP, PROM1, PROX1, PROZ, PRPH, PRRT2, PRRX1, PRTN3, PSEN1, PTEN, PTGS2, PTPN11, PTPN6, PTPRC, RAD50,
RAET1G, RAI1, RARA, RARB, RB1, RBFOX1, RBM4, RBP1, RCOR1, REST, RETN, RGS4, RHOA, RIGI, RLN2, RLN3, RP1, RTEL1, RTN4R, RUNX3, RXFP3, RXRG, RYR1, S100B, S1PR3,
SATB1, SCN10A, SCN5A, SELP, SELPLG, SERPINB5, SFN, SH2D3A, SH2D3C, SHOC2, SIRT1, SKP1, SLC16A5, SLC18A2, SLC28A1, SLC29A1, SLC2A1, SLC2A3, SLC2A4, SLC39A4, SLC44A1, SLC6A3, SLC6A4, SMAD2, SMARCA2,
SMN2, SNCA, SNRPN, SOD1, SORD, SOX17, SOX2, SOX8, SOX9, SPA17, SPANXB1, SPARC, SPDEF, SPRY1, SRC, ST14, ST2, ST3GAL3, ST6GAL1, STAT1, STAT3, STAT5A, STRAP, STS, SULF1,
SULF2, SULT1E1, SUMO1, SUMO2, SUMO3, SYK, SYP, TARBP2, TARDBP, TAS2R38, TBC1D3, TBC1D3F, TBC1D4, TBX21, TBXT, TCP1, TERT, TF, TG, TGFA, TGFB1, TGFB2, TGFB3, TGFBI, TGFBR2,
TGIF2LX, TGIF2LY, TGM2, TIMP1, TLR2, TLR3, TLR4, TLR5, TLR7, TLR9, TMEFF2, TMSB15A, TMSB15B, TNC, TNF, TNFAIP3, TNFRSF8, TNNI3, TNS4, TNXB, TOP2A, TP53, TP63, TP73, TRA,
TRB, TSHR, TSKU, TSPAN1, TTF1, TTN, TUBB3, TXN, TXNL1, TYK2, TYMP, TYMS, UBAP1, UBE3A, VAMP7, VASP, VCAN, VCP, VCX3A, VDR, VEGFA, VHL, VIM, VWF, WASF3,
WNT16, WNT4, WNT5A, WT1, XCL1, XCR1, XRRA1, YAP1, YBX1, YWHAQ, ZAP70, ZMPSTE24, ZP2, ZP3, ZP4, ZSCAN10
